Organism: Mus musculus (genes given as human orthologs)
Source: Harmonizome dataset MPO Gene-Phenotype Associations
Set type: phenotype
Association: gene-phenotype associations from phenotyping studies of knockout mice
Measurement: association by various assays depending on phenotype

Genes (17):
CCR1, CCR5, CP, CSF1, CTBS, ENTPD5, GLMP, LIPA, MAN2B1, MANBA, NAGLU, NEU1, NGFR, PRKAG1, RFX5, UACA, ZDHHC13

Set: abnormal kupffer cell morphology
any structural anomaly of the phagocytic macrophages residing on the luminal surface of the hepatic sinusoids (Mammalian Phenotype Ontology, MP_0008114)
Link: http://www.informatics.jax.org/searches/Phat.cgi?id=MP:0008114
